Organism: Homo sapiens
Source: Enrichr library Jensen COMPARTMENTS
Set type: proteins located in a subcellular compartment
Resource: http://compartments.jensenlab.org/

Genes (154):
ADGRV1, AGFG1, AMPH, ANO2, APC, APLP2, AQP6, ARFGAP3, ATOH1, BSN, CA8, CABP1, CABP2, CABP4, CACNA1D, CACNA1F, CACNA1S, CACNA2D4, CALB1, CALB2, CALM1, CALM2, CALM3, CASKIN1, CAV1,
CBX8, CDH23, CDH8, CLDN14, CLRN1, CNGA3, CNGB1, CNR2, CPLX1, CPLX2, CPLX3, CPLX4, CRB1, CRX, CTBP1, CTBP2, DAG1, DIAPH3, DLG2, DLG3, DLG4, DNAAF10, DNAJC5, DNAJC5B, DNM3,
EARS2, EGFLAM, ELOVL4, EPHA7, ERC1, ERC2, ERGIC2, FGF22, FIG4, FUT4, GET1, GET3, GMFB, GNB5, GPHN, GRIA1, GRIA4, GRIK2, GRIK5, GRIN2A, GRM6, GRM7, GUCA1B, HARS1, HOMER1,
JAM2, KCNB2, KCNQ3, KCNQ4, KIF3A, LIN7C, MAFB, MAPT, MEF2D, MYO6, NCAN, NCOA6, NCS1, NEUROD4, NLGN2, NPHP4, NPTN, NSF, NYX, OPN4, OTOF, PCDH15, PCLO, PDC, PDE6B,
PLXNA4, POMGNT1, POU4F1, PPARD, PPCS, RAB3A, RAB3B, RAB3C, RAB8B, RBP4, RBPMS, RCVRN, RGMA, RGS11, RGS7, RIMS1, RIMS2, RNF217-AS1, RPH3A, RS1, SCN1A, SEMA6A, SH3GL2, SHANK2, SKAP2,
SLC17A7, SLC17A8, SLC17A9, SLC1A7, SLC26A5, SMS, SNAP25, SNAP91, STX1A, STX3, SV2A, SV2C, SYN1, SYNJ1, SYP, SYT1, SYT2, SYT4, TAAR5, TULP1, UNC119, UNC13A, UNC13B, USH1G, VAMP1,
VAMP2, VAPA, VEZF1, VSX2

Gene list: Ribbon synapse
